Compound: Olanzapine N-Oxide
Species: Homo sapiens
Database: Probes & Drugs

Targets (14):
- CHRM5 (cholinergic receptor muscarinic 5): biochemical pActivity 6.18
- CHRM1 (cholinergic receptor muscarinic 1): biochemical pActivity 6.18
- CHRM4 (cholinergic receptor muscarinic 4): biochemical pActivity 6.18
- ADRA1D (adrenoceptor alpha 1D): biochemical pActivity 6.58
- HTR2A (5-hydroxytryptamine receptor 2A): biochemical pActivity 6.95
- ADRA1A (adrenoceptor alpha 1A): biochemical pActivity 6.58
- CHRM3 (cholinergic receptor muscarinic 3): biochemical pActivity 6.18
- CHRM2 (cholinergic receptor muscarinic 2): biochemical pActivity 6.18
- DRD1 (dopamine receptor D1): biochemical pActivity 6.4
- HTR2B (5-hydroxytryptamine receptor 2B): biochemical pActivity 6.95
- DRD2 (dopamine receptor D2): biochemical pActivity 6.92
- HRH1 (histamine receptor H1): biochemical pActivity 7.06
- HTR2C (5-hydroxytryptamine receptor 2C): biochemical pActivity 6.95
- ADRA1B (adrenoceptor alpha 1B): biochemical pActivity 6.58
